Organism: Homo sapiens
Source: Probes & Drugs

Targets (4):
- DNAB: biochemical pActivity 4.78
- KMT2A (lysine methyltransferase 2A): biochemical pActivity 4.4
- MEN1 (menin 1): biochemical pActivity 4.4
- RAD51 (RAD51 recombinase): biochemical pActivity 4.76

Compound: EBNA1-IN-SC7
